embryo development ending in birth or egg hatching
Xenopus laevis, Gene Ontology annotations

The process whose specific outcome is the progression of an embryo over time, from zygote formation until the end of the embryonic life stage. The end of the embryonic life stage is organism-specific and may be somewhat arbitrary; for mammals it is usually considered to be birth, for insects the hatching of the first instar larva from the eggshell.

Identifier: GO:0009792
Parent terms: is a embryo development; is a animal gross anatomical part developmental process
Child terms with annotated genes: chordate embryonic development (86)
Aspect: biological process
Evidence codes: IMP mutant phenotype

Genes annotated directly (6):
- tbpl2.L (TATA-box binding protein like 2 L homeolog): acts upstream of or within, IMP PMID:17703192
- tbp.L (TATA-box binding protein L homeolog): acts upstream of or within, IMP PMID:17703192
- cirbp.L (cold inducible RNA binding protein L homeolog): acts upstream of or within, IMP PMID:11018519; IMP PMID:16600183
- cirbp.S (cold inducible RNA binding protein S homeolog): acts upstream of or within, IMP PMID:16600183
- ncoa2.S (nuclear receptor coactivator 2 S homeolog): acts upstream of or within, IMP PMID:10704837
- tbpl1.L (TATA-box binding protein like 1 L homeolog): acts upstream of or within, IMP PMID:17703192

Further genes annotated to more specific terms (86):
- adam11.L (ADAM metallopeptidase domain 11 L homeolog)
- chrd.S (chordin, gene 1 S homeolog)
- clk1.L (CDC like kinase 1 L homeolog)
- ctdspl.S (CTD small phosphatase like S homeolog)
- dhrs3.L (dehydrogenase/reductase (SDR family) member 3 L homeolog)
- dvl2.L (dishevelled segment polarity protein 2 L homeolog)
- fgf8.L (fibroblast growth factor 8 L homeolog)
- fgf9.S (fibroblast growth factor 9 S homeolog)
- foxa4.L (forkhead box A4 L homeolog)
- foxb1.S (forkhead box B1 S homeolog)
- foxd3.L (forkhead box D3 L homeolog)
- foxd3.S (forkhead box D3 S homeolog)
- foxd4l1.S (forkhead box D4 like 1, gene 1 S homeolog)
- foxi1.L (forkhead box I1 L homeolog)
- fzd3.L (frizzled class receptor 3 L homeolog)
- gipc1.L (GIPC PDZ domain containing family member 1 L homeolog)
- grem1.L (gremlin 1, DAN family BMP antagonist L homeolog)
- hes4.L (hes family bHLH transcription factor 4 L homeolog)
- hes4.S (hes family bHLH transcription factor 4 S homeolog)
- hes7.L (hairy and enhancer of split 7, gene 1 L homeolog)
- hey1.S (hes related family bHLH transcription factor with YRPW motif 1 S homeolog)
- id3.L (inhibitor of DNA binding 3, HLH protein L homeolog)
- id3.S (inhibitor of DNA binding 3, HLH protein S homeolog)
- irx1.L (iroquois homeobox 1 L homeolog)
- irx1.S (iroquois homeobox 1 S homeolog)
- irx2.L (iroquois homeobox 2 L homeolog)
- irx3.L (iroquois homeobox 3 L homeolog)
- irx5.L (iroquois homeobox 5 L homeolog)
- kbtbd8.S (kelch repeat and BTB (POZ) domain containing 8 S homeolog)
- klhl12.L (kelch like family member 12 L homeolog)
- lhx1.L (LIM homeobox 1 L homeolog)
- lrp2.L (LDL receptor related protein 2 L homeolog)
- lrp6.L (LDL receptor related protein 6 L homeolog)
- mak.L (male germ cell associated kinase L homeolog)
- meis1.S (Meis homeobox 1 S homeolog)
- mturn.S (maturin, neural progenitor differentiation regulator homolog (Xenopus) S homeolog)
- nckap1.L (NCK-associated protein 1 L homeolog)
- nr6a1.S (nuclear receptor subfamily 6 group A member 1 S homeolog)
- otx2.S (orthodenticle homeobox 2 S homeolog)
- pabpc1l.L (poly(A) binding protein, cytoplasmic 1-like L homeolog)
- pabpc1l.S (poly(A) binding protein, cytoplasmic 1-like S homeolog)
- pak3.L (p21 protein (Cdc42/Rac)-activated kinase 3 L homeolog)
- pax3.L (paired box 3 L homeolog)
- pax3.S (paired box 3 S homeolog)
- pax7.L (paired box 7 L homeolog)
- pax7.S (paired box 7 S homeolog)
- pbx1.S (pre-B-cell leukemia homeobox 1 S homeolog)
- pef1.L (penta-EF-hand domain containing 1 L homeolog)
- phactr4.L (phosphatase and actin regulator 4 L homeolog)
- phactr4.S (phosphatase and actin regulator 4 S homeolog)
- pou5f3.2.L (POU class 5 homeobox 3, gene 2 L homeolog)
- pou5f3.3.L (POU class 5 homeobox 3, gene 3 L homeolog)
- pqbp1.L (polyglutamine binding protein 1 L homeolog)
- rfx2.S (regulatory factor X2 S homeolog)
- ripply2.2.S (ripply2 homolog, gene 2 S homeolog)
- ripply2.S (ripply transcriptional repressor 2 S homeolog)
- sdc4.L (syndecan 4 L homeolog)
- sdc4.S (syndecan 4 S homeolog)
- snai1.S (snail family zinc finger 1 S homeolog)
- snai2.L (snail family transcriptional repressor 2 L homeolog)
- snai2.S (snail family transcriptional repressor 2 S homeolog)
- sobp.L (sine oculis binding protein homolog L homeolog)
- sox10.L (SRY-box 10 L homeolog)
- sox10.S (SRY-box 10 S homeolog)
- sox8.L (SRY-box 8 L homeolog)
- sox8.S (SRY-box 8 S homeolog)
- sox9.L (SRY-box 9 L homeolog)
- sox9.S (SRY-box 9 S homeolog)
- sulf1.L (sulfatase 1 L homeolog)
- sulf1.S (sulfatase 1 S homeolog)
- sulf2.L (sulfatase 2 L homeolog)
- sulf2.S (sulfatase 2 S homeolog)
- tshz1.L (teashirt zinc finger homeobox 1 L homeolog)
- twist1.S (twist family bHLH transcription factor 1 S homeolog)
- vangl2.L (VANGL planar cell polarity protein 2 L homeolog)
- wnt1.L (Wnt family member 1 L homeolog)
- wnt8a.L (Wnt family member 8A L homeolog)
- zic1.L (Zic family zinc finger 1 L homeolog)
- zic1.S (Zic family zinc finger 1 S homeolog)
- zic2.L (Zic family member 2 L homeolog)
- zic2.S (Zic family member 2 S homeolog)
- zic3.L (Zic family member 3 L homeolog)
- zic4.L (Zic family member 4 L homeolog)
- zic4.S (Zic family member 4 S homeolog)
- zic5.L (Zic family member 5 L homeolog)
- zic5.S (Zic family member 5 S homeolog)
